BICR6
Homo sapiens, Harmonizome dataset CCLE Cell Line Gene Expression Profiles

cell line derived from upper_aerodigestive_tract (Cancer Cell Line Encyclopedia)

Set type: cell line
Association: gene-cell line associations by differential expression of gene across cell lines
Measurement: gene expression by microarray

High expression (311):
MS4A5, WFDC5, FABP2, TTC41P, IP6K3, ASPRV1, A2ML1, APOBEC3A, SCNN1G, PRSS27, C11orf16, ARL10, MXD1, TPD52L3, OR10H3, GABARAPL3, NCCRP1, C4orf17, TTC9, GJB4, LOC100505515, SAA3P, HAMP, KRT6C, CNGB1,
CAPN14, BEST2, NUTM1, DUOXA1, MORN3, DCDC2B, SPATA31H1, IGHMBP2, FNDC9, TBX6, PGLYRP4, TSGA10IP, C1orf74, LGI4, IQCF5, P3H2, C9orf163, DEFB118, LOC100506446, MUC4, LOC100506489, UBE2D1, PNLIPRP3, SCNN1B, TCP11,
ARHGEF37, OR10H1, TENT5B, IL36A, SBSN, IL36RN, DNAAF1, KHDC1L, SERPINB11, PNLDC1, IL17C, SERPINB7, OR8G2P, WFDC12, ADAM5, RHCG, CEP70, NGB, KRT78, LPCAT4, CXCL17, CRYBG2, SETD3, LINC01554, GPR87,
PADI3, LOC100131655, LOC339298, LOC100505711, SPRR2G, CDC14C, QRICH2, KCNS1, CPA1, EXOC3L2, CLNK, SACK1C, KRT16, FLJ31356, CFB, CDA, TSKS, FRMD8P1, KRT83, LTO1, PSORS1C2, TPCN2, C8B, PDE1B, WNT8B,
ITIH6, ITGAD, PSCA, PAQR7, MRPL21, NPB, PRKAG2, CYP1A2, KRTAP4-4, BCAR4, LOC100507140, ALX3, LOC441025, LOC100506470, SPMIP9, PHLDB2, CLPS, FOXH1, KRTDAP, SCGB3A1, GABRP, TBC1D29P, CPLX3, NCK1, TRIM78P,
KRT33B, BNC1, LUZP1, SLC11A1, SERPINB13, TGM1, ALOX15B, HAO1, SERPINB5, GIPR, CYP1A1, PROP1, APOL2, GRAMD2A, TSC22D3, EPS8L1, GCNT1, PIGZ, KRT31, IL36G, BICDL2, CCL16, LPO, BTBD10, FBXO3,
CSNK1G2-AS1, CCL25, OPLAH, LAMC2, ZNF541, SPAM1, CORO6, ATXN8OS, NLRP7, PTGS2, LOC727944, SLAMF9, PDIA2, LOC388882, LOC440981, NDRG2, SOHLH1, GCNT7, IVL, IL20, NTN1, KRT40, KMT5C, GKN1, SPOCK2,
LCN12, SLPI, ZBED2, SLC15A2, SUN3, MAP3K13, PERM1, KLK13, PTCRA, ZNF474, PTHLH, CCNB1, CDH3, TGM5, HLA-G, MIOX, HGC6.3, KNCN, SLC34A3, LPIN3, GPX5, TLX1, STPG3, LCN2, TP53AIP1,
ZGLP1, CRCT1, PER1, ZNF503-AS1, PHYHD1, HTR3C, SLC29A3, RRAD, COXFA4L3, GADD45A, FADD, TIPARP, MUC20, FAIM, IRX4, PRCD, MAOA, SPSB3, KCP, KLHL3, TRAFD1, CIMAP1B, FLJ25758, ZSCAN12P1, IGFL1,
KRT24, HIF3A, DUOX1, LINC00851, IL19, GRHL3, TLR2, HES5, FGF11, AVP, RAET1E, IFNL1, TACC2, IL1RN, GDPD2, GPR62, PLCD1, SLC49A3, NEUROD6, KCNT1, A4GALT, FMO6P, KREMEN2, BPGM, LY6D,
TRAJ28, C6orf132, PSAPL1, EPHX3, GPBAR1, RAPGEFL1, CLIC3, LENG9, TRIM17, GRM7, MAGEC3, SYNGR4, OR8D1, PLAAT4, DIO1, C16orf86, ADRB2, TSC22D2, MUC16, CD1B, MYOT, SNCG, ABCB11, ANKRD65, STAC2,
TAC3, KRT14, IL34, ITPKC, SYT2, B3GNT4, ADSS1, MGAT5, CD160, ATRN, RNF39, KRT6B, WNT4, APOL1, SPINK6, EFCC1, FRMD3, CALML5, OPRPN, CERS3, SPATA32, PPFIA1, BANF2, LOC339666, NKX2-3,
SNORA61, SPATA31G1, LOC284294, SCGB1A1, ZG16, ALPG, DHDH, CCT8L2, BLOC1S3, EHF, KRT23

Low expression (238):
TMEM135, NEK4, ATM, BRCC3, BAX, NDUFC1, TIMM23, EXTL2, ACP4, ADAMTS19, STIM2, TTLL13, RAB29, METTL4, ALG8, OPN4, BCDIN3D, TMEM126B, SSTR1, SEC22B, KCTD6, ASB16-AS1, PDSS1, COA4, IPO9,
INTS4, GOLPH3L, PPOX, BCKDHB, ZBTB14, TARBP2, MAD2L1BP, EED, ANKRD10, ALKBH8, HEATR3, UBE3D, BBS9, MIX23, IGHV3-72, RMND1, PMVK, UQCC5, CCDC110, TOMM70, MRPS14, CPSF4, LRRC27, UVRAG, LYRM2,
CDC37, RFX7, NAXD, MPDU1, TP53BP1, PPIP5K2, CDK5, BDNF-AS, CEP135, D2HGDH, UTP23, NUDT6, SETD4, THAP7, ANKRD40, SPOPL, ZNF184, TECPR1, CDKN2B-AS1, GATD3, NABP2, WDR97, ANKRD55, SLC25A53, ANKRD13D,
TRMT10A, KIN, CTBP1, PACRGL, FLOT2, LOC642852, ZNF566, ZNF653, MRPL23, ZNF684, PCK1, MYL5, DFFB, MAST3, POLR3A, MED28, LOC90784, ZKSCAN5, ROCK1, PDSS2, TADA3, SLC25A20, UTP3, IL26, TFEC,
RPL3, RBM19, HMGB1, REDIC1, LZTR1, CUL2, SMARCAD1, EMSY, ATP5PO, SNX11, RPS6KC1, YBEY, HMBS, CFAP298, NLRP13, GP5, LINC02905, RIDA, FIS1, ZNF780B, ELP6, PGBD2, TYW1, DHODH, HBBP1,
WDR6, MAP3K7, NDUFAF4, FBXO5, GMPPA, ACAT2, ATP5MF, OST4, ABHD6, PDK4, ZNF317, GORAB, RSAD1, SIAH3, WEE1, VPS26C, LAMTOR4, PENK, ARL6, OGFOD2, FUT9, OBI1, ORAI2, MTERF4, RFXANK,
SEMG1, ILKAP, HSPA14, ALKBH7, HEMK1, TSPOAP1, ISOC2, INPPL1, SMARCA5, RBBP5, ADH5, SAXO6, ALG9, ZC2HC1B, SMIM7, ST7-AS2, CCDC90B, ATP5PF, RFC1, PDHB, PEX3, PAQR9, RAD51C, FDXACB1, MT3,
SAP18, CASP12, NFYC, GPS1, NTAQ1, CA5BP1, AHI1, SCAMP3, AP1AR, ZNF497, MRPL39, MYPOP, TMEM218, DIS3L2, CEP164, CCL8, ATP5ME, DZIP3, PHPT1, DUS3L, PTDSS1, IQUB, DNAJC14, ADO, HINT2,
HBS1L, RPF2, AGTR1, CREM, TEX36, C1QTNF4, OAZ2, PIP4K2B, IGSF6, NCDN, LAP3, CRYZL1, COG1, MAPRE2, MYL6B, DCUN1D4, MRPS6, SERTAD2, SCFD2, CREBZF, MANEA, HIKESHI, TOMM22, CUTA, PIP5K1A,
ZW10, ACBD5, EEIG2, FLJ37035, ZNF225, SLC25A38, PCID2, TEC, HTRA2, MSANTD4, TMPRSS11D, RBM5, C3orf62
